metallopeptidase activity
Candida dubliniensis CD36, Gene Ontology annotations

Catalysis of the hydrolysis of peptide bonds by a mechanism in which water acts as a nucleophile, one or two metal ions hold the water molecule in place, and charged amino acid side chains are ligands for the metal ions.

Identifier: GO:0008237
Parent terms: is a peptidase activity
Child terms with annotated genes: metalloendopeptidase activity (4); metalloexopeptidase activity (11); metal-dependent deubiquitinase activity (2)
Aspect: molecular function
Evidence codes: IEA electronic annotation

Genes annotated directly: enables, IEA (12):
APE2 CD36_52430 CD36_53050 CD36_60290 CD36_64950 CD36_87330 JAB1 LKH1 PRA1 PRD1 PRP8 RPN8

Further genes annotated to more specific terms (17):
AFG3, UBP13, CD36_42910, CD36_24100, CD36_41720, CD36_15640, CD36_15330, CD36_32790, YME1, ECM14, CD36_05350, CD36_64480, CD36_21240, CD36_83570, APE3, CD36_24500, CD36_10150
